# positive regulation of triglyceride biosynthetic process (GO:0010867)

Organism: Homo sapiens
Source: miEAA, GO Annotations mature

microRNAs (1):
hsa-miR-29b-3p
